GO term: molybdate ion transport
Species: Xenopus laevis
Database: Gene Ontology annotations
Description: The directed movement of molybdate (MoO4 2-) ions into, out of or within a cell, or between cells, by means of some agent such as a transporter or pore. Molybdate is the bivalent anion derived from molybdic acid.
Identifier: GO:0015689
Parent terms: is a inorganic anion transport
Aspect: biological process
Evidence codes: IEA electronic annotation

Genes annotated directly (1):
- slc61a1.S (solute carrier family 61 member 1 S homeolog): acts upstream of or within, IEA
